GO term: protein-DNA covalent cross-linking repair
Species: Caenorhabditis elegans
Database: Gene Ontology annotations
Description: The removal of covalent cross-link between DNA and a protein.
Identifier: GO:0106300
Synonyms: resolution of protein-DNA covalent cross-linking
Parent terms: is a DNA repair
Aspect: biological process
Evidence codes: IBA biological aspect of ancestor; IMP mutant phenotype

Genes annotated directly (3):
- dvc-1 (DNA-dependent metalloprotease dvc-1): involved in, IBA
- gcna-1 (Germ cell nuclear acidic-1 protein): involved in, IMP PMID:30914427; IMP PMID:31839537; IMP PMID:31839538
- T24H7.9 (GyrI-like small molecule binding domain-containing protein): involved in, IBA
